conditioned place preference
Rattus norvegicus, Gene Ontology annotations

The associative learning process by which an animal learns and remembers an association between a neutral, unchanging environment and a putatively rewarding, internal state produced by a xenobiotic or drug.

Identifier: GO:1990708
Parent terms: is a associative learning
Aspect: biological process
Evidence codes: IDA direct assay; IEP expression pattern; IMP mutant phenotype; ISO sequence orthology

Genes annotated directly (18):
- Bdnf (brain-derived neurotrophic factor): involved in, IMP PMID:23583595
- Cartpt (CART prepropeptide): involved in, IDA PMID:32335205
- Csmd1 (CUB and Sushi multiple domains 1): acts upstream of or within, ISO
- Dbi (diazepam binding inhibitor, acyl-CoA binding protein): involved in, IEP PMID:15950760
- Gria1 (glutamate ionotropic receptor AMPA type subunit 1): involved in, IMP PMID:23345231
- Gria2 (glutamate ionotropic receptor AMPA type subunit 2): involved in, IMP PMID:21187978
- Grin2a (glutamate ionotropic receptor NMDA type subunit 2A): involved in, IEP PMID:23506787
- Grm5 (glutamate metabotropic receptor 5): involved in, IDA PMID:19100966
- Gsk3b (glycogen synthase kinase 3 beta): involved in, IDA PMID:32670551
- Ntsr1 (neurotensin receptor 1): involved in, IMP PMID:17356568
- Oprk1 (opioid receptor, kappa 1): involved in, IMP PMID:21549821
- Oprl1 (opioid related nociceptin receptor 1): involved in, IMP PMID:21095077; IMP PMID:27562376
- Sigmar1 (sigma non-opioid intracellular receptor 1): involved in, IEP PMID:32670551
- Slc1a1 (solute carrier family 1 member 1): involved in, ISO
- Slc6a4 (solute carrier family 6 member 4): involved in, IMP PMID:18581099
- Srcin1 (SRC kinase signaling inhibitor 1): involved in, IMP PMID:27506785
- Tacr3 (tachykinin receptor 3): involved in, IDA PMID:9802842
- Twf1 (twinfilin actin-binding protein 1): involved in, IEP PMID:33963280
